Organism: Xenopus tropicalis
Source: Gene Ontology annotations
Aspect: molecular function
Evidence codes: IBA biological aspect of ancestor; IEA electronic annotation

Genes annotated directly (1):
- cdipt: enables, IEA; IBA

GO term: CDP-diacylglycerol-inositol 3-phosphatidyltransferase activity
Catalysis of the reaction: myo-inositol + CDP-diacylglycerol = 1-phosphatidyl-1D-myo-inositol + CMP + H+.
Identifier: GO:0003881
Synonyms: phosphatidylinositol synthase activity
Parent terms: is a CDP-alcohol phosphatidyltransferase activity
